microRNA: hsa-miR-1299
Species: Homo sapiens
Database: DIANA-TarBase v9

Targets supported by HITS-CLIP (259):
ABCB7, ABCG1, ADGRL1, AFG2A, AFG3L2, AGAP2, ALDOB, ANGEL1, ANK3, ANKIB1, ANKS1B, AP2B1, APC, APLP2, ARFGEF3, ARID1A, ARMC2, ARMC9, ATP1A1, ATP2C1, B3GALT1, BABAM2, BCL7B, BCLAF1, BCORL1,
BMP1, BRD10, BRIX1, BRPF3, BRWD1, BZW1, CAMK1D, CASK, CBX6, CCND1, CCT7, CDK1, CDK10, CDK6, CELF1, CFLAR, CHMP2B, CHORDC1, CISD1, CKAP2, CLASP2, CLUH, CNR1, COMMD3-BMI1, CORO1C,
CORO7, COX16, CSNK1G3, CTSL, CTTNBP2, DHX8, DIP2A, DNMBP, DNMT1, DOLPP1, DROSHA, DSCAML1, DYRK1B, ECT2, EDEM1, EIF2S2, ELP4, ENSG00000255330, EP300, EPB41L5, EPHA4, EPHB2, EPHB4, ERBIN, ETF1,
FAM171A1, FAM20B, FAM20C, FAT4, FBXO11, FOXJ2, FOXK1, FRY, FTO, FUBP1, FXN, GABRB2, GDAP2, GDF11, GGA3, GRIA2, H1-0, H1-4, H2BC13, HADHB, HERC3, IGF2BP3, ILRUN, INSIG1, INSR,
INTS7, IQGAP3, ITM2C, JMJD4, KCNA3, KDM1A, KIAA0408, KIAA0930, KIAA1217, KIF1B, KIN, KMT2D, LARP4B, LIPA, LRRCC1, MACF1, MACROH2A1, MAP3K2, MAP7D1, MARCHF4, MED13, MED13L, MMUT, MRPS9, MTHFD1,
MTSS1, MYO9A, NAV1, NCAM2, NCS1, NGRN, NOVA2, NOXA1, NPEPPS, NR2F1, NSL1, NUDT11, NUTF2, OLFM1, OSBPL6, PAK5, PAN3, PCDHGA11, PCDHGA12, PCDHGA2, PCDHGA3, PCDHGA4, PCDHGA5, PCDHGA6, PCDHGA7,
PCDHGA8, PCDHGA9, PCDHGB1, PCDHGB2, PCDHGB3, PCDHGB4, PCDHGB5, PCDHGB6, PCDHGB7, PCDHGC3, PCDHGC4, PCDHGC5, PCGF2, PDCD6IP, PDZD8, PEG10, PEX1, PGAP1, PHF10, PHF13, PHF21B, PHIP, PIGM, PIP4P1, PITPNC1,
PLEKHM3, PLK2, PMEPA1, PPARA, PPP2R1A, PRKD2, PSMB7, PTAR1, PUM1, RALBP1, RARS1, REC8, RENBP, RIMKLB, RING1, RNF114, RNF175, RNF24, ROBO1, RPL22L1, RPL37A, RPN2, RUFY1, SCG2, SEC16A,
SEC24C, SECISBP2L, SEMA7A, SEPTIN11, SETD1A, SEZ6L, SIRT1, SLC38A2, SMARCA4, SMARCAD1, SNAPC1, SNRNP200, SNRNP48, SORBS2, SPEN, SPTBN1, SQSTM1, SREBF2, STAU1, STMN1, STMN2, STMN4, SUPT6H, SYNJ2BP-COX16, TBC1D9B,
TBR1, THBS1, TIPRL, TM9SF4, TMEM263, TMEM63B, TMOD2, TNRC6B, TOB2, TOMM20, TOP1, TP53INP1, TRIM44, TSEN34, TSPYL1, TXNDC11, UBE2N, UBE4A, UBQLN1, UBR3, UBR4, UNC79, UPF3A, UQCRC1, UQCRC2,
VCAN, VPS13C, VPS35, VPS45, ZNF148, ZNF629, ZNF644, ZNF646, ZNRF3

Targets supported by HITS-CLIP, PAR-CLIP (11):
DCTN4, HAPSTR1, HSP90AA1, KRAS, MAP1B, PCDHGA1, PCDHGA10, SOCS7, TMEM59, WAPL, ZNF706

Targets supported by PAR-CLIP (136):
FSAF1, CCNL1, MXD4, RPL24, RASA1, PDCD4, G3BP2, BACH1, NCBP2, ELF2, MDM2, E2F1, CDCA2, EIF5, DDX39B, EIF4A1, NUFIP2, CCDC88A, CTNND1, H3-3B, HP1BP3, LCP1, FSTL5, RBM12, RPLP0,
MRPL4, SPPL3, UBR5, BKGD, HNRNPH2, TSGA10, SCMH1, TUBGCP3, POLDIP3, SERINC1, PIGF, PPP1R8, NDUFA11, CRK, XPO7, MGAT4A, NSD1, MAN1A2, RPS5, UBB, UBE2D3, SMAD2, MECP2, CNOT1, COXFA4,
BLTP1, HIST1H3B, MAPRE1, ZFP36, AKAP10, U2AF2, CD2AP, PKN2, ST7, NOL7, SNX12, ZMAT3, SOD1, TPX2, TCF20, KNL1, HIP1, ARF6, PCNX4, RYBP, C1QBP, NSD2, FEM1C, HAX1, ZNF557,
RIPK2, TIMM21, KHSRP, EPC1, APEX1, LDHB, EIF1AX, GRPEL1, PFDN2, TUBA1C, HNRNPR, MEA1, SLC39A6, TMPO, DDX6, MCM7, H2BC14, FNIP1, MED29, UBC, SCAF11, DNAH14, NDFIP2, H3C10, ARIH1,
ANKRD11, NCOA1, CPEB3, IFNGR2, ZMIZ2, ARL8B, ITGAV, PUM2, ENSA, PSME3, SF3B3, FBXO38, SYAP1, CAPRIN1, RPL35, PSMD2, ATF6, GFPT1, DNAJC25, SON, RACK1, WBP1L, COL4A5, CLIP3, ABCF1,
ATXN2L, ASF1A, RHOT1, ELOA, SRRM2, TMEM123, UBE2Q1, RAVER2, ST6GALNAC4, TLK1, TCF4
